Organism: Homo sapiens
Source: Enrichr library Rummagene signatures
Set type: gene sets mined from supplementary tables of open-access papers
Resource: https://rummagene.com/

Labelled down (690):
CFAP410, TMEM267, SMAGP, PRND, UST, ZFAND2A, HOATZ, CCDC57, LDAH, RANGRF, SYNGR2, SLC52A1, NFKBIE, DBNDD1, USB1, TNXA, NUTM2G, MED28, PTPRK, CKLF, NRG1, VDR, XCL1, SLC22A10, VCAM1,
ZNG1A, CFB, AVEN, TIMM22, S100A1, CATSPERZ, MELK, NUTM2E, SPAG8, CMC1, SMIM8, H2BC5, CCDC74B, SIVA1, LRP3, SMN2, PALM2AKAP2, RNF166, IL15RA, RNF40, NCBP2AS2, PRELID3A, SLC22A9, RAB37, CD1D,
ESR2, OSCAR, MAST3, H2AB2, LYRM1, ASAP3, TJP3, CAPN10, TMEM156, SMDT1, MRPL38, H4C5, RHNO1, CCDC30, EXO5, UPK1A, SNX15, ALG13, FLOT2, MTCL3, H4C3, ANKRD13B, GSTM4, GDPD2, RNF212B,
SEC14L3, RABEPK, SAMD5, DNAJC21, SERTAD3, PRKCI, C1R, PTRH1, PRDM9, ADGRL1, CPSF4L, H2AB1, DCTN3, STPG4, PHF11, MBOAT4, HSD17B10, CCDC74A, ASH2L, SAA1, DYDC1, TNFRSF10C, BDKRB1, DPM3, TXNDC12,
SCN2B, SLC25A11, PRR15L, CATIP, ABTB2, XDH, GTF2H2C, MFAP4, SULT1A1, PDZD11, TUBA3C, H4C8, AMT, GTF2H2C_2, SLC25A29, TMEM114, ELF5, TANGO2, UGT2B11, IL3RA, RILPL2, PPIC, ARL16, PARP9, RIDA,
ATP1A2, H4C1, TAF12, TNFSF10, OAZ2, PIANP, IL12B, AJM1, LPCAT2, GABRA3, REXO4, CHADL, BLOC1S6, TNS2, DPPA4, C4B, NUTM2B, MUC21, IMP3, NUTM2D, TMEM219, AKR1C3, ELL, ARID3A, H4C13,
TCAIM, DUSP18, CCDC90B, LYPD3, GEMIN4, UGT2B7, RASA4B, LDHAL6B, ABHD16A, GTF2E1, EXOSC7, CYP2F1, CLXN, POLR2H, SYNGR1, RUMY1, POFUT4, NHEJ1, FHL2, RNF212, CHD6, SPATA25, BCL7A, TXNL4B, TNFAIP8,
FBXO48, ZKSCAN3, RNF144B, RUMY3, CSF2, H2AB3, ENDOG, DCPS, SIX4, MYLK, WFDC8, RGMB, CBR3, NDUFAF8, CCL2, CCZ1B, FKBP1B, FOXD3, H4C12, QRFP, SLC7A7, INCA1, CHCHD5, MRPS30, CASTOR1,
TNFRSF1A, TMEM127, H4C15, CERCAM, CCR10, BLOC1S1, ERAL1, CYP3A43, COX14, ALG1, PRDM7, PTRHD1, WDR31, TMEM222, SLFN5, FRG2B, MAML1, FNTB, DDA1, LGALS2, SPSB3, GTSE1, MOB1A, LCAT, GPR62,
PGAP2, COLEC12, TMEM60, CELA2A, GGT2P, CKS1B, ARL2, SLC6A4, LKAAEAR1, PLA2G10, BFSP1, MROH1, BCLAF3, TRAPPC2L, TMEM238, IGSF5, RPL3L, KIRREL3, RAB39A, PDXP, THBS3, SLC30A7, MSRB2, PTDSS1, SCUBE3,
COL27A1, CARS2, SDHAF1, ANKHD1, GHRL, CLEC2L, ICAM1, ASL, MST1, AUP1, AVPI1, SULT1A4, ACAP2, CIB2, CRISPLD2, SLAMF7, GLMP, AGTRAP, CDHR5, GPAT2, KIF2C, CLMP, PPM1M, LAMC2, NOD1,
TULP2, NUBPL, ILKAP, KDELR1, MYO5A, GPR146, PLPPR2, ABCF2-H2BK1, PCDHB16, SAA2, SLC10A1, UGT2B15, SPRING1, UGT2B4, GINS3, JAG1, ANKHD1-EIF4EBP3, ARSK, FUOM, RARRES1, IL6, TPPP, MRPL14, TMEM134, SULT1E1,
NUDT14, TCL1A, NAGK, MRPS26, NUTM2F, NAB2, RGS20, GRIN3B, MND1, CREB3L4, RNF113A, STARD10, BDH2, TNXB, CD99L2, SLC25A14, MMP9, KCNRG, ZNF770, ODC1, ADAP1, CHMP1A, BPHL, GATD3, FAM161B,
HCST, TEAD3, PSMC2, SDSL, PTCHD3, HIGD1B, NPAS1, GTF2A2, FOXO3, SLC22A25, CCDC47, TSPAN9, SELENOO, MDP1, NHSL3, CYP3A5, TMEM165, SERINC1, CAT, CKMT2, CCR7, ADAMTSL4, CATSPERH, DMAC1, BICDL2,
S100A4, FLRT1, SSTR2, NDE1, FPR1, SCO2, SLC66A1, IL7, UGT2B17, DGCR6, DNAJC30, ZNG1C, KRT7, SPATA13, SLC67A1, FBXO2, SYDE2, CSRP2, HPS5, AKR1B15, GNPTAB, PDPN, ARMC6, GSTZ1, ANXA2R,
SMIM12, CCDC71L, DPYSL5, PPP1R14A, TXNRD2, GGT3P, DAGLB, GET1, ZNF880, HCN1, GCH1, POLR2D, H4C14, FBP2, CLCF1, MC2R, SGCG, LDHAL6A, NR1H3, CTU2, MXRA8, CHURC1-FNTB, TRIM61, ATP6V1F, CDCA5,
GRAP, CD81, ALDH8A1, GRAPL, ST3GAL3, OCEL1, CXCR6, MRM3, NRIP2, EMC10, KLF17, FSBP, TMEM68, CDA, LTB, ELOVL7, GLYR1, KCTD7, APOO, SULT1A3, MTX2, IQCK, C2, C1QTNF1, WTIP,
TGIF2, OPN1SW, UGT2B10, SPAG4, ZDHHC24, GALK1, ZDHHC8, RRM2, ABCF2, CTH, AACS, COQ6, NANP, CWF19L1, HCK, CETN3, ZC3H12A, HFE, GPR137, MAB21L2, SMN1, KDM8, UNC45A, TADA2B, DHRS11,
DNAJC1, CHKB, H4C11, CCDC9, SRA1, TMC4, H2AC21, C1QTNF9B, RNF121, KANK4, RBM43, TBC1D22A, CD40, CD82, SMIM29, ALG1L2, HOMEZ, LAMP3, ST6GALNAC4, TMEM25, C1QTNF2, CNNM2, FGF11, BIK, DSG3,
NTAN1, ATP13A1, SCT, PAXX, ZNG1F, LY6G5C, DCDC2B, MTIF3, PDCL, CPT1B, FRG2, H3C14, FRG2C, CYP2F2P, NAXD, PACRG, CHRDL2, APOLD1, SBF1, RHOT1, BLOC1S4, SYT5, SLC35G2, RUMY4, PLPP6,
PIEZO1, RCE1, TMED8, UGT2B28, CYP2B6, PAX8, PREX1, CCZ1, GGTLC2, RNF157, PLGRKT, GGTLC3, CROT, SHMT1, STOM, MST1L, DCXR, OTUD3, SAMD7, MRGPRX2, COPS5, PPP4R4, CSF3, GPR88, HIGD1C,
DPF2, RTCB, AANAT, GGTLC1, LEPR, PDIA5, ORMDL3, PIP5KL1, P4HTM, GCNT7, DSC3, PTCD1, ZNG1E, B3GNT6, H2BC18, TTI1, SOX18, CHTOP, RCOR3, IL1A, TMEM35B, FAHD2A, LMNTD2, PSD, RASD2,
RNASEH2A, TNFRSF10D, ATP13A2, LIN37, TNS3, GLS2, NPTXR, ARRDC2, TCEAL8, TIPE2, EIF4ENIF1, ITPA, NUTM2A, PEF1, XCL2, PSMD12, KCNV2, RAD9B, AKR1C1, SPAG16, SIRAL1, TNFRSF10A, ASIP, MRO, H4C4,
ABHD8, KRT81, UBE2G1, CEP170, FAM151A, ZBTB7A, SIAH2, SLC25A18, SH2D7, BUB1B, PGAM2, TNFRSF10B, SLC52A2, CD37, C4B_2, CCL20, TRHR, SGCB, C4A, GGT1, RABGAP1L, BLOC1S5, SOCS1, NOSTRIN, APBB3,
ZFTRAF1, IL1B, H4C2, UBXN11, WHAMM, RGS14, TIMP1, FAHD2B, ACAP1, AKR1C4, HTR2B, APC2, TUBA3D, WDR24, SMCO3, C1QTNF9, SULT1A2, RAB36, ATG9B, HOXB7, AKR1B10, H2AC25, GTF2H2, LLGL2, IFI30,
NINL, MYOT, SPHK1, H3C13, B9D2, PBDC1, FXYD1, SSC4D, RBFOX3, ZKSCAN4, DMAC2, CCNJL, CNRIP1, ZER1, CELA2B, PILRB, PRCC, H4C6, LY6E, CSTPP1, PTGIR, TMEM45B, RTN4RL2, SNUPN, PROCA1,
LIPT1, NDUFB2, DGCR6L, MRGPRX3, ZCCHC7, GORASP1, RASA4, NUDT22, H3C15, AKR1C2, DNAJB14, TIRAP, ERCC3, ZCCHC4, ARHGAP8, GGN, WDR89, UQCC5, ZNG1B, TWIST2, FSD1, FCMR, H4C16, ATP5MC1, GPX3,
H4C9, WDR73, B3GALT6, EPGN, RGS3, NEK5, PARD6B, TRMU, MCEE, AVPR2, PODXL2, CHAD, TEX101, RUMY2, HAUS7

Set: PMC4909989-ncomms11840-s2.xlsx-down-regulate-TEAD4-S YAP
Study: PMC4909989
